# GAGGCUC

Organism: Rattus norvegicus
Source: miEAA, miRBase Seed family mature

microRNAs (1):
rno-miR-1188-3p
